frontonasal dysplasia 1
Danio rerio, Alliance of Genome Resources disease annotations

A frontonasal dysplasia that is characterized by hypertelorism, wide nasal bridge, broad columella, widened philtrum, widely separated narrow nares, poor development of nasal tip, midline notch of the upper alveolus, columella base swellings and a low hairline, and has material basis in homozygous mutation in the aristaless-like homeobox-3 gene (ALX3) on chromosome 1p13.

Identifier: DOID:0081045
Synonyms: FND1
Parent terms: is a autosomal recessive disease; is a frontonasal dysplasia; is a dysostosis; is a Hypertelorism
Evidence codes: IEA electronic annotation

Associated genes (1):
- alx3 (ALX homeobox 3): implicated via orthology, IEA based on ALX3 (Hsa)
